Organism: Sus scrofa
Source: Gene Ontology annotations
Aspect: molecular function
Evidence codes: IBA biological aspect of ancestor; IEA electronic annotation

Genes annotated directly (1):
- DTYMK: enables, IEA; IBA

GO term: dTMP kinase activity
Catalysis of the reaction: dTMP + ATP = dTDP + ADP.
Identifier: GO:0004798
Synonyms: thymidylate kinase activity
Parent terms: is a deoxynucleoside phosphate kinase activity, ATP as phosphate donor
